Phenotype: retropleural edema
Species: Mus musculus
Database: Mouse Genome Informatics, Mammalian Phenotype annotations of single-gene genotypes
Description: accumulation of watery or serous fluid in the retropleural space
Identifier: MP:0013847
Synonyms: retropleural oedema
Parent terms: is a edema

Genes whose perturbation gives this phenotype (9):
- Adamts3 (ADAM metallopeptidase with thrombospondin type 1 motif 3): Adamts3<tm1b(KOMP)Wtsi>/Adamts3<tm1b(KOMP)Wtsi>
- Pierce1 (piercer of microtubule wall 1): Pierce1<tm2b(EUCOMM)Wtsi>/Pierce1<tm2b(EUCOMM)Wtsi>
- Brd2 (bromodomain containing 2): Brd2<em1(IMPC)Wtsi>/Brd2<em1(IMPC)Wtsi>
- D930028M14Rik (RIKEN cDNA D930028M14 gene): D930028M14Rik<tm1a(EUCOMM)Wtsi>/D930028M14Rik<tm1a(EUCOMM)Wtsi>
- Sh3pxd2a (SH3 and PX domains 2A): Sh3pxd2a<tm1b(EUCOMM)Wtsi>/Sh3pxd2a<tm1b(EUCOMM)Wtsi>
- Adcy9 (adenylate cyclase 9): Adcy9<tm1b(EUCOMM)Wtsi>/Adcy9<tm1b(EUCOMM)Wtsi>
- Slc25a20 (solute carrier family 25 (mitochondrial carnitine/acylcarnitine translocase), member 20): Slc25a20<tm1a(EUCOMM)Wtsi>/Slc25a20<tm1a(EUCOMM)Wtsi>
- Prrc2b (proline-rich coiled-coil 2B): Prrc2b<tm1a(EUCOMM)Wtsi>/Prrc2b<tm1a(EUCOMM)Wtsi>
- Cfap53 (cilia and flagella associated protein 53): Cfap53<em1(IMPC)Wtsi>/Cfap53<em1(IMPC)Wtsi>
